Organism: Homo sapiens
Source: miEAA, miRPathDB GO Biological process mature

microRNAs (4):
- hsa-miR-29a-3p
- hsa-miR-374c-3p
- hsa-miR-1246
- hsa-miR-615-3p

microRNA set: mismatch repair
